iron ion transmembrane transporter activity
Dictyostelium discoideum, Gene Ontology annotations

Enables the transfer of iron (Fe) ions from one side of a membrane to the other.

Identifier: GO:0005381
Synonyms: iron cation channel activity; iron channel activity; iron transporter activity; transmembrane iron ion permease activity; transmembrane iron permease activity
Parent terms: is a transition metal ion transmembrane transporter activity
Child terms with annotated genes: ferrous iron transmembrane transporter activity (3)
Aspect: molecular function
Evidence codes: IBA biological aspect of ancestor; IDA direct assay; IEA electronic annotation; ISS sequence or structural similarity

Genes annotated directly (2):
- mcfF (mitochondrial substrate carrier family protein): enables, ISS; IEA
- nramp1 (natural resistance-associated macrophage protein): enables, IDA PMID:16445684; IBA

Genes annotated directly: enables, IEA (4):
DDB_G0278675, DDB_G0279065, mcfE, mcfU

Further genes annotated to more specific terms (1):
- DDB_G0275815 (natural resistance-associated macrophage protein)
